# regulation of Notch signaling pathway

Organism: Rattus norvegicus
Source: Gene Ontology annotations
Aspect: biological process
Evidence codes: IBA biological aspect of ancestor; IEA electronic annotation; ISO sequence orthology; ISS sequence or structural similarity

Any process that modulates the frequency, rate or extent of the Notch signaling pathway.

Genes annotated directly (16):
- Adam10 (ADAM metallopeptidase domain 10): involved in, ISO
- Cd46 (CD46 molecule): involved in, ISO
- Dtx1 (deltex E3 ubiquitin ligase 1): involved in, IEA; ISO
- Dtx3 (deltex E3 ubiquitin ligase 3): involved in, ISO
- Galnt11 (polypeptide N-acetylgalactosaminyltransferase 11): involved in, ISS; IBA
- Lfng (LFNG O-fucosylpeptide 3-beta-N-acetylglucosaminyltransferase): involved in, ISS; IBA; IEA; ISO
- Llgl1 (LLGL scribble cell polarity complex component 1): involved in, IBA
- Mfng (MFNG O-fucosylpeptide 3-beta-N-acetylglucosaminyltransferase): involved in, IBA; IEA; ISO
- Neurl1 (neuralized E3 ubiquitin protein ligase 1): involved in, IBA
- Nle1 (notchless homolog 1): involved in, IBA
- Pofut1 (protein O-fucosyltransferase 1): involved in, ISS; IBA; IEA; ISO
- Prag1 (PEAK1 related kinase activating pseudokinase 1): involved in, ISS; IEA; ISO
- Rfng (RFNG O-fucosylpeptide 3-beta-N-acetylglucosaminyltransferase): involved in, ISS; IBA; IEA; ISO
- Srebf2 (sterol regulatory element binding transcription factor 2): involved in, ISS
- Synj2bp (synaptojanin 2 binding protein): involved in, ISS; ISO
- Tspear (thrombospondin-type laminin G domain and EAR repeats): involved in, IEA; ISO

Genes annotated directly: acts upstream of or within, ISO (7):
- Ascl1 (achaete-scute family bHLH transcription factor 1)
- Gas2 (growth arrest-specific 2)
- Il6st (interleukin 6 cytokine family signal transducer)
- Notch1 (notch receptor 1)
- Notch4 (notch receptor 4)
- Poglut1 (protein O-glucosyltransferase 1)
- Postn (periostin)

Shown not to apply (3):
- Cc2d1a (coiled-coil and C2 domain containing 1A): acts upstream of or within, ISO
- Cc2d1b (coiled-coil and C2 domain containing 1B): acts upstream of or within, ISO
- Tspan15 (tetraspanin 15)

Further genes annotated to more specific terms (79):
- Bend6 (BEN domain containing 6)
- Enho (energy homeostasis associated)
- Cbfa2t2 (CBFA2/RUNX1 partner transcriptional co-repressor 2)
- Dlk1 (delta like non-canonical Notch ligand 1)
- Rita1l1 (RBPJ interacting and tubulin associated 1 like 1)
- Tm2d2 (TM2 domain containing 2)
- Aak1 (AP2 associated kinase 1)
- Jag2 (jagged canonical Notch ligand 2)
- Dll1 (delta like canonical Notch ligand 1)
- Gdpd5 (glycerophosphodiester phosphodiesterase domain containing 5)
- Itgb1bp1 (integrin subunit beta 1 binding protein 1)
- Mir141 (microRNA 141)
- Tspan5 (tetraspanin 5)
- Src (SRC proto-oncogene, non-receptor tyrosine kinase)
- Arrb1 (arrestin, beta 1)
- Fgf10 (fibroblast growth factor 10)
- Dlx2 (distal-less homeobox 2)
- Slc35c2 (solute carrier family 35 member C2)
- Bmp7 (bone morphogenetic protein 7)
- Rita1 (RBPJ interacting and tubulin associated 1)
- Nrarp (Notch-regulated ankyrin repeat protein)
- Dlx1 (distal-less homeobox 1)
- Nod2 (nucleotide-binding oligomerization domain containing 2)
- Mrpl4 (mitochondrial ribosomal protein L4)
- Tp63 (tumor protein p63)
- ENSRNOG00000063241
- Tm2d1 (TM2 domain containing 1)
- Robo2 (roundabout guidance receptor 2)
- Cntn6 (contactin 6)
- Tgfb2 (transforming growth factor, beta 2)
- Nfkbia (NFKB inhibitor alpha)
- Wnt1 (Wnt family member 1)
- Chac1 (ChaC glutathione-specific gamma-glutamylcyclotransferase 1)
- Rhbdf2 (rhomboid 5 homolog 2)
- Mir1224 (microRNA 1224)
- Jag1 (jagged canonical Notch ligand 1)
- Dll3 (delta like canonical Notch ligand 3)
- Bmp2k (BMP-2 inducible kinase)
- Pdcd10 (programmed cell death 10)
- Tspan15 (tetraspanin 15)
- Hes5 (hes family bHLH transcription factor 5)
- Ccnc (cyclin C)
- Hey1 (hes-related family bHLH transcription factor with YRPW motif 1)
- Acvrl1 (activin A receptor like type 1)
- Zbtb7a (zinc finger and BTB domain containing 7A)
- Kit (KIT proto-oncogene receptor tyrosine kinase)
- Arrdc1 (arrestin domain containing 1)
- Gsx2 (GS homeobox 2)
- Gdf2 (growth differentiation factor 2)
- Kctd1 (potassium channel tetramerization domain containing 1)
- Egfl7 (EGF-like-domain, multiple 7)
- Bcl6 (BCL6, transcription repressor)
- Lrrk2 (leucine-rich repeat kinase 2)
- Gata5 (GATA binding protein 5)
- Gata2 (GATA binding protein 2)
- Tspan14 (tetraspanin 14)
- Dll4 (delta like canonical Notch ligand 4)
- Stat3 (signal transducer and activator of transcription 3)
- Hes1 (hes family bHLH transcription factor 1)
- Tm2d3 (TM2 domain containing 3)
- Kctd10 (potassium channel tetramerization domain containing 10)
- Mmp14 (matrix metallopeptidase 14)
- Dlk2 (delta like non-canonical Notch ligand 2)
- Mesp1 (mesoderm posterior bHLH transcription factor 1)
- Epn2 (epsin 2)
- Sox2 (SRY-box transcription factor 2)
- Hif1an (hypoxia inducible factor 1 subunit alpha inhibitor)
- Zmiz1 (zinc finger, MIZ-type containing 1)
- Slc35c1 (solute carrier family 35 member C1)
- Ccn3 (cellular communication network factor 3)
- Hey2 (hes-related family bHLH transcription factor with YRPW motif 2)
- Rmp64 (ribonuclease MRP subunit p64)
- Ovol2 (ovo-like zinc finger 2)
- Robo1 (roundabout guidance receptor 1)
- Herc2 (HECT and RLD domain containing E3 ubiquitin protein ligase 2)
- Mir212 (microRNA 212)
- Fbxw7 (F-box and WD repeat domain containing 7)
- Yap1 (Yes1 associated transcriptional regulator)
- Mir200c (microRNA 200c)

Identifier: GO:0008593
Synonyms: regulation of N signaling pathway; regulation of N signalling pathway; regulation of Notch signalling pathway
Parent terms: is a regulation of signal transduction
Regulates: regulates Notch signaling pathway
Child terms with annotated genes: negative regulation of Notch signaling pathway (43); positive regulation of Notch signaling pathway (49)
